Organism: Homo sapiens
Source: Harmonizome dataset GO Biological Process Annotations 2023
Set type: biological process
Association: gene-biological process associations from curated gene annotations
Measurement: association by literature curation

Genes (63):
SF3B6, BUD13, SRPK1, SRSF9, SRPK2, SNRPD2, CELF2, SETX, PRPF19, SF3B3, GCFC2, HTATSF1, SNRPG, TXNL4A, SRPK3, LUC7L, SF3A1, NCBP1, SNRPB, SCAF11, SF3B4, SF3B5, SMN1, LUC7L3, SF3A2,
SF3B1, SNRPB2, SRSF5, SRSF10, PRPF6, CELF5, RBMX2, SNRPD1, LUC7L2, RSRP1, KHDC4, SNIP1, SRSF1, CRNKL1, CELF1, SNRPF, PUF60, DDX46, CELF6, YTHDC1, SF3A3, PHF5A, SF3B2, RBM5, NOL3,
NR5A1, DDX23, CELF3, SRSF6, SNRPE, ZRSR2, SNRNP200, SNRPD3, CELF4, DDX1, USP39, DDX39B, SNRPA1

Gene set: spliceosomal complex assembly
The aggregation, arrangement and bonding together of a spliceosomal complex, a ribonucleoprotein apparatus that catalyzes nuclear mRNA splicing via transesterification reactions. (Gene Ontology, GO_0000245)
Link: http://amigo.geneontology.org/amigo/term/GO_0000245
